Organism: Mus musculus
Source: miEAA, GO Annotations indirect mature

microRNAs (185):
mmu-let-7a-5p, mmu-let-7b-5p, mmu-let-7c-5p, mmu-let-7e-5p, mmu-miR-105, mmu-miR-106a-5p, mmu-miR-106b-5p, mmu-miR-1187, mmu-miR-1192, mmu-miR-1194, mmu-miR-1198-5p, mmu-miR-124-3p, mmu-miR-124-5p, mmu-miR-125a-5p, mmu-miR-125b-5p, mmu-miR-1264-3p, mmu-miR-128-3p, mmu-miR-129-1-3p, mmu-miR-129-2-3p, mmu-miR-129-5p, mmu-miR-130a-3p, mmu-miR-130b-3p, mmu-miR-133a-3p, mmu-miR-136-5p, mmu-miR-139-5p,
mmu-miR-141-3p, mmu-miR-144-3p, mmu-miR-145a-5p, mmu-miR-145b, mmu-miR-146a-3p, mmu-miR-146a-5p, mmu-miR-150-5p, mmu-miR-153-3p, mmu-miR-155-5p, mmu-miR-15a-5p, mmu-miR-17-5p, mmu-miR-181a-5p, mmu-miR-181b-5p, mmu-miR-181c-5p, mmu-miR-181d-5p, mmu-miR-183-5p, mmu-miR-185-5p, mmu-miR-188-3p, mmu-miR-1906, mmu-miR-190a-5p, mmu-miR-1912-3p, mmu-miR-192-5p, mmu-miR-194-5p, mmu-miR-1952, mmu-miR-1958,
mmu-miR-1962, mmu-miR-1970, mmu-miR-199a-5p, mmu-miR-19a-3p, mmu-miR-19b-3p, mmu-miR-1a-3p, mmu-miR-200a-3p, mmu-miR-200b-3p, mmu-miR-200c-3p, mmu-miR-206-3p, mmu-miR-20a-5p, mmu-miR-20b-5p, mmu-miR-2136, mmu-miR-215-5p, mmu-miR-216b-5p, mmu-miR-223-3p, mmu-miR-23a-3p, mmu-miR-23b-3p, mmu-miR-24-3p, mmu-miR-26a-5p, mmu-miR-291a-3p, mmu-miR-291b-3p, mmu-miR-294-3p, mmu-miR-295-3p, mmu-miR-297a-5p,
mmu-miR-297b-3p, mmu-miR-297b-5p, mmu-miR-297c-5p, mmu-miR-29b-2-5p, mmu-miR-301a-3p, mmu-miR-301b-3p, mmu-miR-302a-3p, mmu-miR-302b-3p, mmu-miR-302d-3p, mmu-miR-3057-3p, mmu-miR-3059-5p, mmu-miR-3064-5p, mmu-miR-3065-5p, mmu-miR-3067-5p, mmu-miR-3072-3p, mmu-miR-3076-5p, mmu-miR-3085-3p, mmu-miR-3097-3p, mmu-miR-30e-5p, mmu-miR-31-5p, mmu-miR-3110-5p, mmu-miR-323-3p, mmu-miR-324-3p, mmu-miR-329-3p, mmu-miR-335-3p,
mmu-miR-338-5p, mmu-miR-340-5p, mmu-miR-342-3p, mmu-miR-343, mmu-miR-344d-3p, mmu-miR-344e-3p, mmu-miR-344g-3p, mmu-miR-3470a, mmu-miR-3473a, mmu-miR-3473c, mmu-miR-34b-5p, mmu-miR-351-5p, mmu-miR-362-3p, mmu-miR-362-5p, mmu-miR-376c-3p, mmu-miR-377-3p, mmu-miR-381-3p, mmu-miR-409-3p, mmu-miR-410-3p, mmu-miR-425-5p, mmu-miR-429-3p, mmu-miR-448-3p, mmu-miR-466a-3p, mmu-miR-466a-5p, mmu-miR-466b-3p,
mmu-miR-466c-3p, mmu-miR-466d-3p, mmu-miR-466d-5p, mmu-miR-466e-3p, mmu-miR-466e-5p, mmu-miR-466f-3p, mmu-miR-466h-5p, mmu-miR-466i-3p, mmu-miR-466i-5p, mmu-miR-466j, mmu-miR-466k, mmu-miR-466l-3p, mmu-miR-466l-5p, mmu-miR-466m-5p, mmu-miR-466n-3p, mmu-miR-466p-3p, mmu-miR-466p-5p, mmu-miR-466q, mmu-miR-467f, mmu-miR-467g, mmu-miR-485-5p, mmu-miR-493-3p, mmu-miR-495-3p, mmu-miR-511-3p, mmu-miR-5125,
mmu-miR-5127, mmu-miR-5135, mmu-miR-539-3p, mmu-miR-541-5p, mmu-miR-568, mmu-miR-582-5p, mmu-miR-599, mmu-miR-653-5p, mmu-miR-666-5p, mmu-miR-669b-5p, mmu-miR-669c-3p, mmu-miR-669f-3p, mmu-miR-669g, mmu-miR-669i, mmu-miR-669j, mmu-miR-669m-3p, mmu-miR-669m-5p, mmu-miR-670-5p, mmu-miR-672-3p, mmu-miR-690, mmu-miR-694, mmu-miR-696, mmu-miR-7042-5p, mmu-miR-717, mmu-miR-721,
mmu-miR-7229-3p, mmu-miR-741-3p, mmu-miR-742-3p, mmu-miR-758-3p, mmu-miR-760-3p, mmu-miR-7b-5p, mmu-miR-879-5p, mmu-miR-882, mmu-miR-9-5p, mmu-miR-93-5p

microRNA set: neural tube closure (GO:0001843)
